GO term: aspartic endopeptidase activity, intramembrane cleaving
Species: Saccharomyces cerevisiae S288C
Database: Gene Ontology annotations
Description: Catalysis of the hydrolysis of nonterminal peptide bonds in a polypeptide chain, occurring within a membrane.
Identifier: GO:0042500
Parent terms: is a aspartic-type endopeptidase activity
Aspect: molecular function
Evidence codes: IBA biological aspect of ancestor; IEA electronic annotation; IMP mutant phenotype

Genes annotated directly (1):
- YPF1 (aspartic endopeptidase): enables, IMP (has input FTR1) PMID:25454947; IMP (has input ZRT1) PMID:25454947; IMP (has input MMP1) PMID:25454947; IMP (has input HXT2) PMID:25454947; 4 more
